periventricular stratum of r10Tr
Mus musculus (genes given as human orthologs), Harmonizome dataset Allen Brain Atlas Adult Mouse Brain Tissue Gene Expression Profiles

Set type: tissue
Association: gene-tissue associations by differential expression of gene across tissues
Measurement: gene expression by in situ hybridization

High expression (1071):
FAIM, C5AR1, LOC100132146, ELP3, AZIN2, POGLUT1, VSX2, PSMD13, PLAA, IFT46, C1orf53, HYPK, SLC18A3, COLGALT2, PHOX2B, VIT, ATP9B, GAL, A4GALT, CACNA2D4, NDRG2, HPRT1, PPT1, ACP1, EIF1B,
ATG4B, ANKS1A, SLC71A1, KIF3A, GPATCH2L, ZFX, OAT, MGAT4A, PPIL1, PSMA6, CSNK1D, MRPL19, BMPR1B, TBX6, NUDT18, ZNF91, LRRC8E, CCDC178, URGCP, UBFD1, SREBF2, KLHL18, LOC101928991, DDX49, ANXA2,
MOB4, PGD, UBXN7, HDHD3, OPHN1, TAS2R4, AGBL1, MTOR, SLC6A15, ABCC8, UBXN11, SYNC, PLIN2, TCEANC2, RNF20, SLC7A1, PREPL, IZUMO1R, C2CD2, PUS7, LIMS2, NANOS3, TAGLN2, BACE1, NUDT15,
CDKN2D, BMP5, PTOV1, MAD1L1, IRAK4, LAX1, TAGLN3, PARN, DPYSL3, PRDX6, TMEM43, TAAR9, NLRP3, TMEM87B, SUSD2, DENND3, KXD1, MAFG, CPT1A, PM20D2, OSTC, MMAA, LOC728392, C18orf32, EXOC5,
PNPLA7, GAB2, GYG1, TXNL4B, SNX3, ANKRD35, DNAJC25, AGTPBP1, ENSA, IDH1, ITGB1, NSDHL, RPL7A, PTDSS1, KDM2A, KCNA5, NSMCE4A, FZR1, BEAN1, EXOG, MAPK3, SRP14, RABAC1, CRK, BMX,
CENPP, ASCC1, GALNT15, RHCG, STK38L, CYB5R1, MDC1, VSIG10L, ADGRF1, PGF, SLC5A7, POMGNT2, USP7, FNDC4, DRC10, SPEN, SKP2, PTF1A, WIF1, GPSM3, CEP290, KRT32, PINX1, ZBTB4, PANX1,
MCTS1, ADAMTSL2, IDO1, PFKFB3, SUCLG1, FUT4, CST11, VPS41, TSPYL5, STX7, PKD1L2, FARSB, MAN1B1, SNX32, METTL26, ARFGEF1, ATP1B4, RAB7B, CCR6, SLC9D1, FPGT, TOM1L2, MSN, DBH, PROS1,
KLHL34, NDUFA8, LFNG, CCAR1, FBXL17, ATG16L1, GGA2, NUS1, SLCO6A1, FAAP20, RNF215, GLT1D1, ZNF688, NUCB1, TASL, TXNRD3, HSPB1, MOV10L1, NME2, FGF20, NANOS2, MIP, PNPT1, HOXA3, AIFM2,
NCCRP1, PPIL6, CNTRL, ACLY, DNAJB7, GPER1, SPCS2, SPDL1, GTF2B, LRP1B, UBXN10, TRIM16, ZDHHC2, SEC23A, USP5, IFT54, DHDDS, MVD, UTP14A, RHAG, DHRS1, RHOA, CXCL3, ZSWIM2, RERE,
CEPT1, STAT3, VPS37B, F7, MAP4K5, LAYN, ETNK2, MTBP, MORC3, FIMP1, AXDND1, KLHL25, LRIF1, ZC3H6, DTNA, TTC39A, H1-8, PIRT, MIMS1, UCK1, CDC5L, ZNF639, COP1, PSMB6, LRRC34,
ZMYND8, PTPRT, HOXB5, GATAD1, CCNDBP1, CMIP, MAP2K2, CDA, UTS2B, IPO8, CLYBL, WDFY2, KIRREL2, NDUFAF1, HOXA2, SLC8B1, LCMT2, ANO10, ANKRD55, RPL15, CORO2A, HOXA4, BCAM, CAMTA1, DRC9,
NCAPH2, KCNJ14, LMX1A, DEGS1, YWHAZ, ATG12, DMAC2L, HVCN1, RALGAPB, CLCA4, C19orf44, POLR1C, MMP27, MYB, KLC4, IER3IP1, TSC22D2, TPPP3, EIF3D, CFAP157, VDAC3, AIF1, NOX3, AMN1, PTPRA,
MFSD12, SMIM23, COPA, LEPROT, NTRK3, TNFSF8, UXT, NINJ1, SLIT2, MCAM, CHMP2A, MSMO1, ZNF516, GLYR1, ZNF438, SEMA3D, OR52H1, CEP68, CUL4B, TM4SF4, ZNF32, ANKRD6, PCSK4, SPATC1L, MGAM,
CDC14A, TRAF3, VEGFB, PGM1, HPS6, PCSK7, HOXC6, HOXC4, USP14, PSMF1, APC2, RTCB, DHX29, SEMA6D, PRMT7, ZFHX4, CHRNA3, CHRNB1, VDAC1, HADHA, ITFG2, PSMD12, EBF2, LGALS1, ABCC2,
SLC6A16, SLC7A11, PANK4, HEXIM1, LOC101929469, RET, GPR171, GNS, NEURL4, CDK5RAP1, STX2, KLHL14, UHMK1, AKNA, SCOC, TYK2, ARID1A, UNCX, ALDOA, LIG3, SYT8, PCGF3, SPTA1, F9, TYR,
KRT35, PTPN18, IGDCC4, NFATC2IP, SLC25A17, FOXI1, IHO1, PFN1, DNMT3B, FAM234A, DAPK3, DRC2, GAB3, UNC93A, TXN, EHD4, ARF4, ZFTA, MVK, MAB21L2, ZNF648, CLCN5, TM2D1, SCEL, PPIA,
COPS3, MYOM2, ZNF750, SLC12A7, STX8, SCRIB, USP22, KIF1A, RAD50, CCDC13, LNPK, GPR150, BMP2, NRF1, SEC61G, GFRA3, LRP11, PIP4P2, NPFF, CD109, LRRC8C, ZNF786, SIX6, XCL1, CD55,
ZNF354B, NEURL3, MAP4K2, SLC4A8, GHR, IP6K1, SPRR1A, NUDT12, IFT70A, UBA1, LSM14B, GJA8, PIGT, AGO2, SACK1E, CREBRF, ZNF773, GIMAP4, ALOX12, UBA2, DYNC1I1, SLC16A5, ZNF76, SLC38A12, HAUS1,
PCGF5, MPP1, DENR, CIMAP1A, TMEM216, DDX20, COX6B1, GSTO1, LRRC14, TGIF2LX, ZFYVE9, EMD, A2M, CST5, TM4SF1, ZC3HAV1L, HYAL2, FZD10, B4GALNT3, TMEM35A, POLDIP2, COPS6, FAM217B, RUNX1, PDE6D,
BACH2, SCG3, TSHB, ZBBX, CLASP1, DNAJA1, WDR89, IKZF2, SNRPD3, BTBD1, RBMS3, ALX1, SLC10A4, PTK7, CNMD, MPND, NUDCD1, SLC35E3, ZFTRAF1, C1QTNF9B, SERPINA3, LNPEP, RAB6B, ENY2, TMEM114,
FAM217A, SGCZ, TAF12, GNAI3, LRRC14B, PRUNE2, TMEM250, IL20RA, SKAP1, PRPH, HS1BP3, GPR152, PRDM14, RPAP1, HSPB6, PPP2R1B, CFAP221, ARF5, APCS, RLIG1, NEK7, SYN3, LEPROTL1, LIFR, GCNT2,
ARFGEF2, MSH6, UPF3A, PRKRA, CCDC47, LRP2, SPOPL, FLOT2, BANF2, OPN4, MYRFL, TAF13, AP2A2, INSIG1, LRRIQ4, ZNF251, PSENEN, SNX29, RIC8A, SH2D1B, MED18, TRPV1, MPZ, CNGB3, ADAMTS20,
HIRA, REM1, PPP1R16A, CFAP36, SLC26A1, DRAP1, BBX, PDCD11, DNAI2, SYNGR3, FAN1, ARL2, AP3B1, BICD1, ACSL5, SCTR, FADS3, ATP2C2, CLTC, TMPRSS11F, PTPN20, DFFA, SNX22, ORC2, RNF103,
SC5D, RPL23, C1GALT1C1, ACADM, GFER, PLEKHM1, AGTR2, ATF6, SMS, EIF2S3, AHNAK, SNRNP40, AHNAK2, SH2D4A, CDS2, VAT1, MFAP3L, TBX10, RTRAF, ATE1, CDC42BPB, CPSF2, SYNRG, RNASEH2B, FAM53C,
FOXD3, HELT, ODAD3, NDUFA7, CPEB1, RBM19, ABHD8, RUFY4, STAT2, TRIM26, EBF1, ITGA11, AOC2, TBC1D21, LIMS1, PTX4, ZMYM4, SLC34A1, NOL10, HIF1AN, MIER3, TRAPPC5, ACSL3, CERS3, PKNOX1,
ABCA3, STARD4, CLIC5, C10orf88, CUL9, TROAP, CPN2, SSR2, NAE1, KLHDC2, ADGRG4, MLANA, CEP57, ZNF827, OR10C1, FN1, AKR1B1, NPLOC4, UBE4B, PAIP2, ARL6, FECH, HSF4, TMF1, IQCH,
ATP5MK, TUBB1, ALOX5, CYTIP, MICOS10, NKAIN3, FUNDC1, DCAF4, LTN1, ODAD2, MICB, CAPRIN1, ANTKMT, KRT28, ANKRD28, CALCB, LGALS8, USP54, HOXB4, CBFB, CNDP1, COQ6, SMYD3, FAM170A, WDR77,
SGPP1, PACRG, TRAPPC11, SDHD, TMCO1, SGPL1, CHCHD4, VRTN, CARD19, NAGK, RAN, TPD52L2, BRDT, IRF9, CDC14B, SGO2, NOP10, PTAFR, ZNF503, GPRIN2, CNR2, MAP4K4, P2RX2, DTNBP1, ST8SIA4,
MAGEE2, TTC33, DYM, TMCC2, TRAF3IP3, SCN9A, NDUFS8, ASAH1, GPAT4, LCLAT1, CDKN2B, CYP51A1, RPGRIP1L, ETV3, CRB2, HMGA1, TBC1D9B, PAM16, LRSAM1, CRADD, TLE6, PTPN9, EPPIN, EXTL2, ARHGAP42,
SPATA3, MAPK14, ELF4, TAF11, HOXB2, MPP4, MNX1, HDAC2, BRMS1L, AFF3, AHCTF1, MDGA1, ARL8A, SLC5A1, LPIN1, BPNT2, SUCNR1, FBXO42, GREB1L, LIM2, KLKB1, DHRS13, JKAMP, STOML2, TEDC1,
NCOA4, RECQL5, COL4A2, CCER1, SLC38A9, PALB2, ABCA5, TNS2, FIGLA, HEXA, SMG6, CAPNS1, PMM1, PSMC6, UTRN, BAZ2B, SFMBT2, SLC29A4, RBM44, SUPT3H, MGRN1, LMF1, C1orf52, TYW1, CYP17A1,
DPYSL5, ACTN2, ARHGEF16, BECN1, ZSCAN26, MANBAL, MYEF2, BTG4, GCNT3, PDE3B, MARCHF8, NHS, ARID5B, TFE3, LYPD4, S100A10, ALOX12B, HOXB6, REX1BD, KCNJ8, AURKA, PSEN1, GPX3, ZNF235, EEF1AKMT1,
UCKL1, UROS, SLC39A12, PAG1, FABP5, TFAP2A, PSMD11, SLC25A46, GNAZ, SPO11, NFKB1, MSTO1, RNF41, BTBD9, GALNT14, LSAMP, SNX27, COG5, CD46, HSF2, DQX1, CYBC1, GSTM4, ZNF474, PCBD1,
UBQLN4, FAM170B, BLM, G0S2, COL5A3, DBNL, SIGLEC9, OR4D5, NPVF, MAPK11, CCDC177, RPGR, ACADS, LMO2, YIF1A, SLC6A2, RHBDF1, AP1G1, HTRA1, ILRUN, MMUT, CSNK1G3, GOT2, ABCC9, NCBP2,
VPS72, ZC3H12C, USP49, ARMC6, HCRTR2, PLPP4, NOX1, GATA2, FAM193A, C2orf42, SRD5A3, ABCA6, FSD1, NFYB, CTH, ISOC1, IQCF5, TXLNA, PTPN7, CCR2, MTHFR, TSSC4, CLDND1, UTP3, ARMCX5,
MSRB3, ESPL1, SOD1, TCFL5, PDE7A, ABCA7, TFRC, XKR5, NAA50, AP3S2, URM1, GLDN, SRR, SNRNP35, RCL1, OPRL1, NDUFB8, ASB2, MEP1B, PAN2, ADAMTS6, PDAP1, KAT8, AP1G2, RGS9BP,
CFAP69, NPC1, HARS1, NFAM1, TOR1AIP1, ADGRE1, EIF2S2, SACK1H, TSHZ2, MUM1, GRB2, PLD5, SLC14A2, KIF26A, JAK1, SQLE, ITGA2B, SLC35F3, SEC24A, HIPK4, IZUMO1, PIH1D1, UBAP1, NUP98, SPATA20,
OR10J5, ARID5A, COPRS, MGA, TCF19, PGAM1, C1orf216, GOLPH3L, DSTN, TLE5, C2orf81, MORC2, PNRC2, INTU, AKAP6, NYAP1, COX7B, GEMIN5, BMF, DYTN, CD80, LIMK1, MYPOP, RCAN3, UBE2O,
IFT52, IGFBP3, NUP133, GSPT2, EMILIN3, ALDH1B1, PEX11B, PDCL, PCBP3, FAM120A, NYAP2, MARK4, TNFAIP6, MAPK6, SLC22A13, DNAI3, BCAT2, SULT4A1, NPHP4, PARPBP, CUL4A, WT1, BSDC1, NMRAL1, CLTA,
MTRF1L, ARL14EP, NDUFS1, COX6A1, LSM12, PARG, CIB4, RBM3, NPFFR2, LDAF1, CTTN, MTCL3, CEACAM1, GRSF1, REPS1, PDCL3, HUS1B, ASAH2, C1orf159, BLOC1S4, ENDOG, FHIT, CREB3L1, TRPV2, SCGN,
PPIP5K2, PTGS1, UTS2, NDUFA10, GREM2, LRRC15, KMT5A, RNF38, CLTB, ALKBH2, TTLL1, UQCRFS1, FLI1, NDUFB4, ITFG1, CC2D1B, ZFP1, CTDSPL, RAB22A, EIF4G1, UCHL1, REEP1, TIMD4, OR51S1, ELAC2,
PIGK, PWWP3B, OXA1L, ADCYAP1, SCARB1, OR4C45, FEM1B, G6PD, TSLIG1, IL6, TXNRD1, RDH10, COQ3, SLC2A9, CCDC191, ACTR10, ACADL, VPS26C, TMEM126B, EIF5, TNFRSF13B, PCYOX1L, CHODL, ZNRD2, OTP,
NDUFAF2, ZC2HC1A, THOC2, BCHE, BMPER, CEP120, LARP4, PCYT1A, ATP6V1A, SEMA4C, SNX6, STX1B, WFIKKN1, QRFPR, DFFB, ASTL, DGKA, CPA6, TTLL6, XYLT2, PDK4

Low expression (527):
HGFAC, TAF3, CCDC198, MMP12, MRPL36, GNL3, CTSA, TMEM168, ASPH, CLIC3, UPB1, MLYCD, RRP7A, DCAKD, WDR26, INTS4, MMADHC, ANXA13, WDR45B, PLCL2, NXT1, LIPN, ACSS1, ZNF287, MCCC2,
KY, FBXO43, DNAJB11, GAL3ST1, CD86, SACK1G, FBLIM1, FAM167B, ZNF169, CCDC110, VCF1, AZGP1, MED13L, UBL7, MIF4GD, SPRED1, DENND1C, ECHDC1, CXXC1, LEMD2, INCA1, C17orf58, EIF4E3, CAND2, ZNF473,
CCDC158, SH3RF2, STAMBP, SCLY, IP6K3, G6PC1, BRK1, MSX2, JPH2, CARS1, ARFGAP1, POGLUT2, SSTR4, MPRIP, PRR14L, KRT13, HRAS, NCBP3, OR10V1, UHRF1, RCE1, TERT, TTC21A, ISCA1, APIP,
FAM110B, PHAF1, ZNF275, MDFI, BNIP2, SH3BP2, CD63, ZNF644, STIM1, CRIP3, SYS1, RBM12, IKBIP, EPHA5, GIN1, ALKBH8, CWC15, FAM20B, LTV1, C9orf78, ING2, WIPF1, SRRT, PLA2G2E, EDF1,
MRPL30, CUL3, KCNK10, MAF1, CDK12, PARP14, IDNK, SS18L2, COPE, MAD2L1BP, SDS, REXO2, TMEM71, AEBP2, RPL13, ADRA2C, MRPS31, ZFAND6, PTPRN2, CORO1B, NOL4L, SUZ12, TEX13A, ISG20, PROM2,
TMEM161B, CFAP95, RNF180, BORCS7, BANK1, CTDSPL2, ALDH3A2, NONO, POLR1G, UBP1, GRAMD1A, DARS2, PHF14, MRPL16, MTG2, SEC14L2, TXNL4A, MRPS16, MTA2, TEX35, CORT, GFM2, MPG, GAST, BLOC1S3,
FAM171A2, USP2, DNMT3L, TMEM174, FKBP1A, ABRA, TRMT10C, DHX34, MATR3, AASDH, WDR37, COMMD3, COG2, FCRLA, DGAT1, ZMYND11, C6orf47, SLAMF6, CWC27, F3, SERPINA6, CTC1, NUDC, UBE2I, TUBG2,
SH3GL2, DNASE2B, CHAF1A, NECAP1, BLK, S100A1, DHX32, CAAP1, COTL1, C1RL, GLI1, RPE, ZFYVE1, PPP6R1, CALHM2, UPP2, RBM45, TRIT1, FAM32A, WDR43, PM20D1, BOD1, TRIR, NARF, KIAA1191,
C15orf40, TAF4, VMAC, UNKL, ALG8, KMT5B, SETX, PDC, KRIT1, NTMT1, PPL, KLHL40, GULP1, ARMCX1, AIRIM, ARFGAP3, CHTF8, TTN, GAPVD1, FOXJ3, MEF2D, IQCC, CREB3, ACP2, MED27,
PRPF19, COL13A1, NPL, PROKR1, PRKRIP1, SLC25A41, GGA1, USP20, RIOK2, RHOU, DCLK1, VSIG4, TMEM167B, FBXL20, PALM, LUC7L, GATA5, OXSM, INO80, KIF6, IQGAP3, XRCC6, SNRNP70, CCDC148, CR2,
NABP2, TBC1D16, NUDT3, UBE2D3, SIMC1, C6orf62, SH3D19, CTSF, TAL2, VPS37D, HAUS5, LRRC2, CCDC22, XCR1, RAB17, PCED1A, FAM110A, SSR3, DYNC2LI1, HNRNPDL, HAUS7, CTU1, ZAP70, CIRBP, TIA1,
UBE2H, RILPL2, GALNT2, LTB4R, STRBP, CLK4, EBI3, VPS9D1, ERCC3, TBCCD1, ZHX2, SETD3, SPATA6, PIWIL1, ZNF143, FLCN, RNF122, TEX47, YIPF5, BZW1, RABEPK, ZSWIM1, SELENOS, GGT7, CA13,
IFFO2, MTFR1L, DDX21, UBE2M, PRR12, HSF5, ICAM4, EMC3, FTSJ1, B3GNT3, UBN1, RMND1, RBM8A, KBTBD4, ITGAV, PTP4A1, MTARC1, ACOT2, CIMAP2, TM4SF5, TRIM45, NCEH1, WDR48, OBSCN, ZFP90,
PUM3, ZGRF1, RELCH, RPAIN, FGA, FAHD1, LMCD1, CPN1, EFHB, PANK1, PIANP, TMT1B, AVEN, LOC100506944, MICOS13, MUC20, DHX33, FZD1, DISC1, CGAS, LPO, BORA, TRPT1, SMTNL1, NDUFAF4,
PHLDA1, BMP15, TUBGCP5, CD7, RASGEF1B, RITA1, PIPOX, TAOK1, POLE3, AJUBA, AAMP, ID2, ZNF518B, NUP42, PLEKHF1, PITPNM1, EDC4, AKAP14, ZNF354C, PLCH2, CNNM4, GFOD1, XRCC1, TM9SF1, HNRNPAB,
SFI1, ANKRD40, CPOX, CORO1A, TRIM17, HOOK2, PHYHIPL, ZGPAT, SIGLECL1, RNF43, MRPL18, CNIH4, CDHR5, TRIM7, RNF145, PKM, EDARADD, TYROBP, CHPF2, ANAPC1, TAFA3, ZFP36, PHF5A, ABRAXAS1, IK,
GNB1, HMG20A, WIPI1, ATAT1, TMC8, ACTRT3, ABCE1, PUS10, CLCC1, COA5, MAU2, DDX39A, FAM241B, ZBTB38, RAD51B, TPK1, RAP2A, XPO1, GUCY2F, WDR62, GIT2, DDX24, GNL2, RSPH6A, TMEM132A,
AADAT, ELL, DNAJC5B, NUDT2, FANCB, CDK5R2, ACTG1, ROBO4, PABIR1, ADGRB1, OLFML3, MCRIP1, TBPL1, GLB1L2, PCNX1, LOXL3, KRT80, KLHL20, ENAM, ETV2, RAMAC, NANP, PLSCR3, ZC3H12A, CLTRN,
JDP2, R3HDM2, B3GAT1, BPTF, SULT1B1, RPS14, CPLANE2, RPA3, NOL9, BCO1, EPS8L2, BTBD6, PNPLA3, PLSCR1, ZNF436, MNT, AMZ2, YPEL2, TIMMDC1, SMPD2, DCAF13, CLRN1, CHCHD2, BRIP1, PSD3,
AUP1, FABP3, SLC3A1, FANCE, DMRT2, LRRC3B, ST6GALNAC1, GSTM5, BPIFB4, RPL22, LPXN, CASTOR1, MAMDC2, GOPC, ALOX5AP, CRISPLD1, SIRPB1, ATP6V0D1, KRT5, BMP6, SLC35G6, CDX1, ELFN2, NUP214, OR2AG1,
DMRT1, CPT1B, NOP2, FGG, RRH, SPTBN4, TOB2, CBX2, CCAR2, PPP1R3C, DUS2, GTF2H1, SLC39A13, ALAS1, LYPD5, RIN1, GABRA5, GABRB2, PPP4R4, PEX3, ELMOD2, CMKLR2, TDRD5, TGM4, PLA2G4E,
YBX3, NSUN2
